Organism: Mus musculus (genes given as human orthologs)
Source: Harmonizome dataset MPO Gene-Phenotype Associations
Set type: phenotype
Association: gene-phenotype associations from phenotyping studies of knockout mice
Measurement: association by various assays depending on phenotype

Genes (42):
APOE, AR, ATP2A1, ATP2A2, ATP2A3, CASQ1, CLCN1, COL19A1, DES, DMD, DNM1L, FGF2, GLRX3, HMOX2, HPRT1, IDUA, IRAG1, ITGB3, KCNJ11, KCNMA1, MBNL2, MTMR14, MYBPC3, MYH6, MYLK,
NDUFS6, NOS1, NOS3, NPR2, OLR1, PIK3CG, PLN, PRKG1, RXRG, RYR1, SCN4A, SLC8A1, SRL, TARDBP, TERC, TIMP3, VEGFA

Gene set: abnormal muscle relaxation
altered ability of the muscle to lengthen following contractions (Mammalian Phenotype Ontology, MP_0004036)
Link: http://www.informatics.jax.org/searches/Phat.cgi?id=MP:0004036
